dendritic spine neck
Mus musculus, Gene Ontology annotations

Part of the dendritic spine that connects the dendritic shaft to the head of the dendritic spine.

Identifier: GO:0044326
Parent terms: is a cellular anatomical structure; part of dendritic spine
Aspect: cellular component
Evidence codes: IEA electronic annotation; ISO sequence orthology

Genes annotated directly (1):
- Ppp1r9b (protein phosphatase 1, regulatory subunit 9B): located in, ISO; IEA

Genes annotated directly: located in, ISO (9):
Atp1a3, Drd1, Fmr1, Gria2, Grip1, Nsf, Ppp1r1b, Ppp1r9a, Sri
